Organism: Mus musculus
Source: Mouse Genome Informatics, Mammalian Phenotype annotations of single-gene genotypes

Genes whose perturbation gives this phenotype (22):
- Alkbh1 (alkB homolog 1, histone H2A dioxygenase): Alkbh1<tm1Klng>/Alkbh1<tm1Klng> PMID:21072209
- Amer1 (APC membrane recruitment 1): Amer1<tm1.2Nbar>/Y PMID:21571217
- Asap1 (ArfGAP with SH3 domain, ankyrin repeat and PH domain1): Asap1<Gt(RRS873)Byg>/Asap1<Gt(RRS873)Byg> PMID:31246957
- Csgalnact1 (chondroitin sulfate N-acetylgalactosaminyltransferase 1): Csgalnact1<tm1.1Migar>/Csgalnact1<tm1.1Migar> PMID:30459452
- Ehmt1 (euchromatic histone methyltransferase 1): Ehmt1<tm1Bzhu>/Ehmt1<tm1Bzhu> PMID:25637356
- Fgf18 (fibroblast growth factor 18): Fgf18<tm1Dor>/Fgf18<tm1Dor> PMID:11937493
- Fgfr2 (fibroblast growth factor receptor 2): Fgfr2<tm3Dsn>/Fgfr2<tm3Dsn> PMID:11180951
- Flnb (filamin, beta): Flnb<tm1Vshn>/Flnb<tm1Vshn> PMID:17510210
- Fuz (fuzzy planar cell polarity protein): Fuz<Gt(OSTGST001398)Lex>/Fuz<Gt(OSTGST001398)Lex> PMID:21935430
- Gja1 (gap junction protein, alpha 1): Gja1<tm1Kdr>/Gja1<tm1Kdr> PMID:11076975
- Ibsp (integrin binding sialoprotein): Ibsp<tm1Jeau>/Ibsp<tm1Jeau> PMID:25963390
- Mirc1: Mirc1<tm1.2Tyj>/Mirc1<tm1.2Tyj> PMID:21892160
- Nipbl (NIPBL cohesin loading factor): Nipbl<Gt(RRS564)Byg>/Nipbl<+> PMID:19763162
- Pex2 (peroxisomal biogenesis factor 2): Pex2<tm1Plf>/Pex2<tm1Plf> PMID:9382874
- Pkd1 (polycystin 1, transient receptor potential channel interacting): Pkd1<tm2Jzh>/Pkd1<tm2Jzh> PMID:11689485
- Runx2 (runt related transcription factor 2): Runx2<tm1Mjo>/Runx2<+> PMID:9182764; Runx2<tm1Mjo>/Runx2<tm1Mjo> PMID:9182764; Runx2<tm1Hkiy>/Runx2<tm1Hkiy> PMID:25244033; 1 more
- Sik3 (SIK family kinase 3): Sik3<tm1Htake>/Sik3<tm1Htake> PMID:22318228
- Sp3 (trans-acting transcription factor 3): Sp3<tm1Sus>/Sp3<tm1Sus> PMID:11472836
- Stag1 (STAG1 cohesin complex component): Stag1<Gt(P099A04)Wrst>/Stag1<Gt(P099A04)Wrst> PMID:22415368
- Suco (SUN domain containing ossification factor): Suco<Gt(KST050)Byg>/Suco<Gt(KST050)Byg> PMID:20440000
- Thra (thyroid hormone receptor alpha): Thra<tm1Syc>/Thra<+> PMID:16051666
- Tmem107 (transmembrane protein 107): Tmem107<schlei>/Tmem107<schlei> PMID:22698544; Tmem107<tm1Lex>/Tmem107<tm1Lex> PMID:28954202

Further genes annotated to more specific terms (7):
Kat6b, Dlx5, Lrp6, Foxn3, Arb2a, Fgfrl1, Mettl5

Phenotype: delayed intramembranous bone ossification
late onset of bone formation in bones that form without a cartilaginous intermediate including the cranium and clavicle
Identifier: MP:0003420
Parent terms: is a delayed bone ossification; is a abnormal intramembranous bone ossification
Child terms with annotated genes: delayed cranial suture closure (14)
